# negative regulation of nuclear-transcribed mRNA poly(A) tail shortening (GO:0060212)

Organism: Mus musculus
Source: miEAA, GO Annotations indirect mature

microRNAs (2):
mmu-miR-324-3p mmu-miR-26a-5p
